Organism: Homo sapiens
Source: MSigDB 2026.2.Hs, GO biological process

Members (7):
CRB2, ID3, PPP1R35, STIL, COL2A1, SOX9, COBL

Gene set: GOBP_NOTOCHORD_DEVELOPMENT
notochord development
Exact source: GO:0030903
